Organism: Mus musculus
Source: RegNetwork

Targets (103):
Ngfr, Pltp, Lamb1, Actn2, Trh, Mapk1, Dhrs4, Ar, Cyp27b1, Akr1b7, Kdm4c, Pou5f1, Hoxb1, Med1, Hsd11b1, Flii, C4b, Aldh1a1, Aip, Ucp3, Slc27a1, Nelfcd, Mmp3, Apob, Rbp2,
Nsd1, Prkacb, Hsp90b1, Pou2f1, Srd5a2, Crisp3, Ncoa1, Acox1, Ca5a, Chat, Nkx2-1, Slc22a1, Aurkaip1, Rara, Cebpb, Scarb1, Tgm1, Pbsn, Prkaca, Acsl1, C4a, Foxo1, Abcc2, Avp, Angptl4,
Nfkb1, Bcl2, Fli1, Pcp2, Atrx, Apoa2, Prkx, Grip1, Etv4, Lgals12, Kdm1a, Tat, Mdk, Tgfbr3, Pou3f3, Hsp90aa1, Tlx3, Hoxa1, Hsp90ab1, Gpx5, Tcf21, Fabp1, Cryab, Scd1, Mecr,
Mapk3, Tgm2, Cited2, Cnot9, Sh2d3c, Hoxa4, Cmtm2a, Svs6, Pthlh, Lpl, Nos2, Pdk4, Mttp, Cyp7a1, Nox1, Gata3, Hoxa5, Psmc5, Nr2c1, Ctnnb1, Ncoa2, Ucp1, Nfkbia, Slc18a3, Cyp24a1,
H1f0, Crisp1, Col1a2

Regulator: Ar (androgen receptor)
